microRNA set: NUDT2
Species: Homo sapiens
Database: miEAA, NPInter mature

microRNAs (1):
- hsa-miR-744-3p
